Variola virus hypothetical protein (gene: H6R)
Homo sapiens, Enrichr library Virus-Host PPI P-HIPSTer 2020

Set type: human proteins that interact, or are predicted to interact, with a virus or viral protein
Resource: http://phipster.org/

Genes (9):
ATM, BAG3, BRCA1, ELAVL1, GRB2, SRC, STAT1, STAT3, VCAM1
